# cervical intraepithelial neoplasia cell

Organism: Homo sapiens
Source: Harmonizome dataset TISSUES Text-mining Tissue Protein Expression Evidence Scores
Set type: tissue
Association: protein-tissue associations from automated text-mining of biomedical literature
Measurement: association by text-mining

Cervical intraepithelial neoplasia (CIN) is the potentially premalignant transformation and abnormal growth (dysplasia) of squamous cells on the surface of the cervix. CIN is not cancer, and is usually curable. Most cases of CIN remain stable, or are eliminated by the host's immune system without intervention. However a small percentage of cases progress to become cervical cancer, usually cervical squamous cell carcinoma (SCC), if left untreated. (BRENDA Tissue and Enzyme Source Ontology, BTO_0005212)

Genes (45):
PEX12, PEX16, PEX13, PEX3, GPD1, CANX, PEX1, PEX10, PEX6, PEX2, HSPH1, PEX19, NEK2, TRIM24, HAL, CHD7, CEBPE, HSPA1B, MNT, PEPD, MVP, OPA1, CDK1, CCNE1, DNAJB1,
FES, KRT10, ZBTB16, TGFB2, HSPD1, CDA, PDLIM7, HSPA4, DCK, NANS, HSPA1A, TNS1, LYN, HBEGF, ABCC3, CA2, MGAM, TAT, MMP2, TXN
